abnormal circulating estrogen level
Mus musculus (genes given as human orthologs), Harmonizome dataset MPO Gene-Phenotype Associations

aberration in the blood concentration of any substance that causes development of the female reproductive organs and secondary sexual characteristics (Mammalian Phenotype Ontology, MP_0003369)

Link: http://www.informatics.jax.org/searches/Phat.cgi?id=MP:0003369
Set type: phenotype
Association: gene-phenotype associations from phenotyping studies of knockout mice
Measurement: association by various assays depending on phenotype

Genes (36):
BGLAP, ABCA1, PRLR, FSHR, NCOA3, GNRHR, CYP19A1, INHA, TIMP1, INHBA, SAFB, VPS54, CLOCK, DRD2, CHST10, NR1H3, GHR, CNR1, ESR1, GPRC6A, DDR2, LHCGR, KISS1, NCOA1, LHB,
MRC1, KISS1R, NOS2, GNRH1, PRL, IRS2, SULT1E1, NOS3, SGPL1, TIPARP, LHX9
